# response to continuous far red light stimulus by the high-irradiance response system

Organism: Arabidopsis thaliana
Source: Gene Ontology annotations
Aspect: biological process
Evidence codes: IMP mutant phenotype

Any process that results in a change in state or activity of a cell or an organism (in terms of movement, secretion, enzyme production, gene expression, etc.) as a result of the detection of a continuous far red light stimulus by the high-irradiance response system. Far red light is electromagnetic radiation of wavelength 700-800nm. The activity of the high-irradiance response system is characterized by stronger effects of continuous than pulsed light at equal total fluence.

Genes annotated directly (2):
- BLH1 (BEL1-like homeodomain 1): acts upstream of or within, IMP PMID:19666535
- PHYA (phytochrome A): acts upstream of or within, IMP PMID:9351250

Identifier: GO:0010201
Parent terms: is a response to far red light
